# BMP receptor activity

Organism: Homo sapiens
Source: Harmonizome dataset GO Molecular Function Annotations 2025
Set type: molecular function
Association: gene-molecular function associations from curated gene annotations
Measurement: association by literature curation

Genes (8):
ACVR1, ACVR2A, ACVRL1, BMPR1A, BMPR1B, BMPR2, HJV, SOSTDC1

Link: http://amigo.geneontology.org/amigo/term/GO:0098821
